Ductal cell, Kidney
Homo sapiens, CellMarker 2.0

Cell Ontology: CL:0002079
Papers: Single cell transcriptomics identifies focal segmental glomerulosclerosis remission endothelial biomarker. JCI insight 2020 (PMID 32107344) | Snapshots of nascent RNA reveal cell- and stimulus-specific responses to acute kidney injury. JCI insight 2022 (PMID 35230973)
Tissue: Kidney
Condition: normal

Marker genes (4):
- AQP2 (aquaporin 2): experiment (PMID 35230973)
- FXYD4 (FXYD domain containing ion transport regulator 4): experiment (PMID 32107344)
- SLC26A7 (solute carrier family 26 member 7): experiment (PMID 32107344)
- SLC4A9 (solute carrier family 4 member 9): experiment (PMID 32107344)
